Relations of Homo sapiens OR5H8 in curated interaction databases, through Pathway Commons

OR5H8 interacts with CCDC68 (IntAct/BioGRID) [PMID 30021884]; NIFK (IntAct/BioGRID) [PMID 30021884].